GO term: calcium oxalate binding
Species: Homo sapiens
Database: Gene Ontology annotations
Description: Binding to calcium oxalate, CaC2O4, a salt of oxalic acid. In animals, it may be excreted in urine or retained in the form of urinary calculi.
Identifier: GO:0046904
Parent terms: is a carboxylic acid binding
Aspect: molecular function
Evidence codes: NAS non-traceable author statement; RCA reviewed computational analysis

Genes annotated directly (2):
- AMBP (alpha-1-microglobulin/bikunin precursor): enables, NAS PMID:14516400
- CCDC144A (coiled-coil domain containing 144A): enables, RCA PMID:32991878
